Intercalated cells, Multiple tissues
Homo sapiens, singleCellBase

Subtypes: Intercalated alpha cell; Intercalated beta cell
Papers: Localization of Cell Receptor-Related Genes of SARS-CoV-2 in the Kidney through Single-Cell Transcriptome Analysis
Tissue: Multiple tissues

Markers, PMID 32903321 (1):
ATP6V0D2

Markers, PMID 32903321 (1):
- ATP6V1G3 (ATPase H+ transporting V1 subunit G3)
